# immunodeficiency 108 with autoinflammation

Organism: Homo sapiens
Source: GenCC gene-disease validity submissions

Genes (1):
- CEBPE (CCAAT enhancer binding protein epsilon): supportive (autosomal recessive, Orphanet) PMID:31201888

Identifier: MONDO:0009842
